Organism: Caenorhabditis elegans
Source: WormEnrichr library InterPro Domains 2019
Set type: genes whose proteins contain a domain or belong to a family

Genes (16):
eef-1G gst-1 gst-10 gst-2 gst-3 gst-36 gst-4 gst-42 gst-5 gst-6 gst-7 gst-8 gst-9 gsto-1 gsto-2 mtx-1

Gene list: Glutathione S-transferase, C-terminal-like
